Phenotype: abnormal coccyx morphology
Species: Mus musculus
Database: Mouse Genome Informatics, Mammalian Phenotype annotations of single-gene genotypes
Description: any structural anomaly of the rostral-most segment of the vertebral column that is formed by the fusion of three to five coccygeal vertebrae in adult humans and tailless primates
Identifier: MP:0010114
Synonyms: abnormal tail bone morphology
Parent terms: is a abnormal vertebral column morphology

Genes whose perturbation gives this phenotype (3):
- Pappa2 (pappalysin 2): Pappa2<tm1.1Jkcs>/Pappa2<tm1.1Jkcs> PMID:23457539
- Rpl5 (ribosomal protein L5): Rpl5<Skax23-Jus>/Rpl5<+> PMID:34464976
- Fgf9 (fibroblast growth factor 9): Fgf9<tm1Zgwg>/Fgf9<+> PMID:28169396
